Organism: Homo sapiens
Source: ChEA3, ARCHS4 co-expression library
Content: the 300 genes whose expression follows the factor's most closely across public RNA-seq samples

Co-expressed genes (300):
SNRPGP13, SIRPA, SPI1, OSCAR, CD68, MAN2B1, ITGB2, SLC15A3, GRN, ATP6V0C, GRINA, PILRA, C5AR1, TYROBP, CTSZ, ARRB2, KIAA0930, PLEKHO2, ARAP1, EMILIN2, FGR, LILRB2, LGALS9, CCR1, FAHD1,
PSAP, HCK, SH3BP1, IFI30, ADA2, TCIRG1, EFHD2, GNAI2, PPP1R9B, CTSD, ZBTB7B, TNFRSF1B, HK3, TGFB1, TYMP, PLEKHM2, LRRC25, EEF2KMT, GM2A, MYO9B, GAA, ZYX, SLC43A2, CTSS, RIN3,
RXRA, PLCB2, RAB5C, WAS, NFAM1, PRKCD, LILRB3, UNC93B1, NCF2, ITGAX, CEBPB, VASP, LAPTM5, TSC22D4, ACP5, CYTH4, FMNL1, PTAFR, PARVG, GMIP, KCNAB2, OGFR, ITGAM, RAPGEF1, WBP2,
LILRB4, MGAT1, EHBP1L1, LSP1, IQSEC1, ELF4, CFP, CD14, SBNO2, MYO1F, SIGLEC1, WDTC1, RARA, LILRA6, CSF1R, SNRPGP15, FBRS, FCGRT, GRK2, MPEG1, PPP1R18, DOK3, PRKACA, MAP3K11, CYBA,
SIGLEC9, ITPK1, CTSB, MINK1, FAM86GP, NADK, RPS6KA1, SLAMF8, SECTM1, NCF1C, AP5B1, CLCN7, TFE3, MED25, GNB2, THEMIS2, ZNF467, CYBB, SH3BP2, SLC6A6, FCN1, NRROS, GPSM3, PNPLA6, TLR8,
CIC, ZNF865, OPN1LW, ARHGEF11, SLC37A2, IL17RA, CD4, SIRPB2, RPS6KB2, IMPDH1, ABCD1, FPR3, ABR, PDE6G, CAPG, TNFSF13, STK40, PRR14, SHKBP1, ARL8A, MMP9, PITPNM1, FCER1G, MARK2, NCF4,
SIGLEC14, ADAM8, MAP7D1, LILRA3, LAMP1, LILRA2, FAM78A, PLBD1, ALOX5, YPEL3, CD300LB, NPL, GSK3A, NCF1, CREG1, RASGRP4, RNF130, CSK, SMAP2, PPP1R12C, RHOG, IRF5, KLF16, ARHGAP4, STXBP2,
LILRB1, NBEAL2, PLD3, PIP5K1C, IGSF6, AP1B1, ARHGAP27, STAT6, NLRC4, SYK, RCVRN, LFNG, GNAT1, TLE5, CHMP4B, OPN1MW2, LILRA1, ABTB1, PTPN6, PIK3R5, ARHGEF2, SLC12A9, DENND4B, SIRPB1, MOB3A,
ABCA7, DGKZ, TBC1D2, SIPA1, DNM2, ARR3, FERMT3, CTDNEP1, ADCY7, RAB35, PLEKHO1, BCL3, ZDHHC18, NRL, SLC49A3, HLA-B, TFEB, SIGLEC7, LYN, ANXA11, TMEM259, MAFB, TYK2, RELT, HRH2,
SEMA4A, NCF1B, TNK2, MBOAT7, RNF19B, SLC7A7, ARHGAP30, CLEC7A, STAB1, TLR2, TNFRSF1A, LIMK1, ABHD17A, DNAJC5, PHC2, ADGRE2, CAMTA2, CRTC2, PBX2, PRAM1, ADGRE5, S100A11, FCGR3A, RHO, GRK6,
NUCB1, KCNQ1, ZMIZ2, CHST11, LILRA5, LYZ, VPS37C, EML3, SIGLEC5, FPR1, CYP27A1, CTDSP1, GPNMB, GRAMD1A, ROM1, FCGR2C, COTL1, LRP10, MAP3K3, ZNF710, TNFRSF14, LRCH4, DPEP2, WDR81, RAB7B,
TBXAS1, R3HDM4, METRNL, IL10RA, SLC16A3, PLXND1, ATG16L2, C1QC, CSNK1G2, MBD6, KCNC3, HLA-C, GAK, FAM157A, STK10, PI4K2A, GAS7, UNC13D, HCLS1, ATXN7L3, CHST15, MEF2D, CD300LF, ARRB1, PREX1

Transcription factor: ZNF385A (zinc finger protein 385A)
